Organism: Homo sapiens
Source: Probes & Drugs

Targets (11):
- HDAC1 (histone deacetylase 1): biochemical pActivity 6.98
- HDAC10 (histone deacetylase 10): cellular pActivity 6.98
- HDAC11 (histone deacetylase 11): cellular pActivity 6.98
- HDAC2 (histone deacetylase 2): cellular pActivity 6.98
- HDAC3 (histone deacetylase 3): cellular pActivity 6.98
- HDAC4 (histone deacetylase 4): cellular pActivity 6.98
- HDAC5 (histone deacetylase 5): cellular pActivity 6.98
- HDAC6 (histone deacetylase 6): cellular pActivity 6.98
- HDAC7 (histone deacetylase 7): cellular pActivity 6.98
- HDAC8 (histone deacetylase 8): cellular pActivity 6.98
- HDAC9 (histone deacetylase 9): cellular pActivity 6.98

Compound: NSC-746457
